PMC2828280__F2
Homo sapiens, Harmonizome dataset PFOCR Pathway Figure Associations 2023

Canonical Wnt pathway (Pathway Figure Optical Character Recognition, )

Study: PMC2828280
Link: https://pfocr.wikipathways.org/figures/PMC2828280__F2.html
Set type: pathway

Genes (8):
ADAM10, APC, BCL9, LRP5, LRP6, MMP3, MMP7, TIAM1
